Organism: Bos taurus
Source: Gene Ontology annotations
Aspect: biological process
Evidence codes: IBA biological aspect of ancestor; IEA electronic annotation

Genes annotated directly (1):
- SLC13A5 (solute carrier family 13 member 5): involved in, IBA; IEA

Further genes annotated to more specific terms (1):
UCP2

GO term: oxaloacetate transport
The directed movement of oxaloacetate, the anion of oxobutanedioic acid, into, out of or within a cell, or between cells, by means of some agent such as a transporter or pore.
Identifier: GO:0015729
Parent terms: is a C4-dicarboxylate transport
Child terms with annotated genes: oxaloacetate(2-) transmembrane transport (1)
